Organism: Aspergillus nidulans FGSC A4
Source: Gene Ontology annotations
Aspect: cellular component
Evidence codes: IBA biological aspect of ancestor; IDA direct assay; IEA electronic annotation; ISS sequence or structural similarity

Genes annotated directly (4):
- catA (catalase catA): located in, IEA; ISS
- penDE: located in, IEA; ISS | is active in, ISS
- acuE: is active in, IBA | located in, IDA PMID:9818356; IEA
- acuD: located in, IDA PMID:9818356

Genes annotated directly: is active in, IBA (5):
- ANIA_01078 (enoyl-CoA hydratase/isomerase family protein)
- ANIA_02716 (enoyl-CoA hydratase/isomerase family protein)
- ANIA_00370 (enoyl-CoA hydratase/isomerase family protein)
- ANIA_01834 (uncharacterized protein)
- ANIA_10841 (dodecenoyl-CoA isomerase)

Genes annotated directly: is active in, IBA | located in, IEA (4):
pex7, ANIA_11027, ANIA_00868, ANIA_08933

Genes annotated directly: located in, IEA (4):
- AN0122
- ANIA_10214 (indolepyruvate decarboxylase family protein)
- fgaCat (catalase catC)
- ANIA_00174 (FAD-dependent oxidoreductase)

GO term: peroxisomal matrix
The volume contained within the membranes of a peroxisome; in many cells the matrix contains a crystalloid core largely composed of urate oxidase.
Identifier: GO:0005782
Synonyms: peroxisomal lumen
Parent terms: is a microbody lumen; part of peroxisome
